GO term: bombesin receptor signaling pathway
Species: Gallus gallus
Database: Gene Ontology annotations
Description: A G protein-coupled receptor signaling pathway initiated by a bombesin binding to its receptor, and ending with the regulation of a downstream cellular process, e.g. transcription.
Identifier: GO:0031989
Synonyms: bombesin receptor signalling pathway
Parent terms: is a G protein-coupled receptor signaling pathway
Aspect: biological process
Evidence codes: IEA electronic annotation

Genes annotated directly (2):
- NMBR (neuromedin B receptor): involved in, IEA
- BRS3 (bombesin receptor subtype 3): involved in, IEA
